microRNA set: ADAM22
Species: Homo sapiens
Database: miEAA, NPInter mature

microRNAs (54):
- hsa-miR-548v
- hsa-miR-1179
- hsa-miR-16-2-3p
- hsa-miR-380-3p
- hsa-miR-582-3p
- hsa-miR-155-3p
- hsa-miR-452-3p
- hsa-miR-770-5p
- hsa-miR-3167
- hsa-miR-221-3p
- hsa-miR-199b-3p
- hsa-miR-302c-3p
- hsa-miR-3129-5p
- hsa-miR-889-3p
- hsa-miR-936
- hsa-miR-205-3p
- hsa-miR-493-3p
- hsa-miR-130a-3p
- hsa-miR-335-3p
- hsa-miR-101-3p
- hsa-miR-4280
- hsa-miR-1265
- hsa-miR-544a
- hsa-miR-2054
- hsa-miR-587
- hsa-miR-301a-3p
- hsa-miR-656-3p
- hsa-miR-455-3p
- hsa-miR-454-3p
- hsa-miR-586
- hsa-miR-148b-3p
- hsa-miR-1206
- hsa-miR-3145-3p
- hsa-miR-885-3p
- hsa-miR-2116-3p
- hsa-miR-4295
- hsa-miR-187-3p
- hsa-miR-30d-3p
- hsa-miR-1911-3p
- hsa-miR-138-2-3p
- hsa-miR-301b-3p
- hsa-miR-3168
- hsa-miR-1244
- hsa-miR-222-3p
- hsa-miR-148a-3p
- hsa-miR-30a-3p
- hsa-miR-22-3p
- hsa-miR-195-3p
- hsa-miR-30e-3p
- hsa-miR-136-3p
- hsa-miR-449a
- hsa-miR-323a-3p
- hsa-miR-199a-3p
- hsa-miR-375-3p
